Organism: Mus musculus
Source: miEAA, NPInter mature

microRNAs (2):
- mmu-miR-326-3p
- mmu-miR-330-3p

microRNA set: Dcbld2
